Organism: Homo sapiens
Source: GTRD 20.06 (part 1 of 3)
Method: at least one ChIP-seq meta-cluster of the factor in the promoter, -1000 to +100 bp from the transcription start site

Bound genes (10131):
SPRY2 NFATC2 RNA5SP481 TAFAZZIN TAF1C IKZF5 POLD1 MIR191 KIAA2013 PDP2 DONSON P4HA3-AS1 LNCOC1 RCN3 SPRY1 FOS TMEM260 CEP112 LCMT2 ENSG00000225969 ESYT1 HTD2 FAM86JP INAFM1 ENSG00000269038
EPS8L2 DGKE SLC35B4 HEATR1 UBE2D4 ZNF184 DLG4 AASDHPPT TNKS2-DT AP002770.1 PDAP1 PPM1B COMMD6 LRCH3 CEP78 GLE1 PMP22 PRAG1 SNX7 CIB2 ANKRD52 VAV2 USP2-AS1 MTATP6P26 MIR4999
ZNF511-PRAP1 ENSG00000224786 ASF1B TSPAN17 ENSG00000235944 PLOD1 SMDT1 DMTF1 FKBP15 PRKCB UBXN7 ENSG00000178882 SGMS2 NMT2 PLXNB2 CPSF2 AHNAK2 MIR6821 GTPBP8 TIMM29 AC002310.4 TAF1 MGAT1 ATP5MJ GALNT10
RNF19B PPM1D LPCAT1 NES ANXA2R-AS1 MIR320A CDC20 ENSG00000279901 DYNC1I2 CCNYL1 C11orf98 ENSG00000235888 ENSG00000259088 CCT7 ENSG00000251298 CBX8 NDUFA5 ATF3 RNU6-951P TRIM52 SRRM2-AS1 TYW1 EIF3J-DT AGA TAF1D
ZNF684 AL354892.1 SCO1 SLC38A1 PSMB10 MGAT4B CLIP2 LRRC37A3 H3C11 PPTC7 ENSG00000223473 SLC17A9 ZNF570 MEX3B RPL13P5 FAM114A1 RABGGTA CFL2 ERLIN1 EOGT GNB1-DT SNORD55 NR1H3 ENSG00000183514 MRPL57
HTRA3 CYB5R4 ZCCHC18 INTS6 CEP135 AL139286.2 CLTC SEC14L2 AC117394.2 MRPL20 GIN1 ENSG00000272663 RNF215 C6orf52 TSPAN5 TP53INP2 PSMC3IP MCAM FAM107B ENSG00000273796 POLR1F MLXIP EARS2 DOT1L MARK3
TMEM263 RSL24D1 PLCB4 ENSG00000279407 FOSL2-AS1 MYO1D SLC35B3 ENSG00000237753 TMSB4X MIR3178 ARHGAP4 POFUT2 KLHL27 ENSG00000250264 PIK3R3 ALDH7A1 GOLGB1 ENSG00000105889 ENSG00000231294 INO80B YPEL3 CITED2 PLAGL2 DBI HEMK1
KAZALD1 KPNA2 RN7SL1 LINC01970 JARID2-AS1 EIF4E AFAP1L1 AC069209.1 AC020922.4 TMEM14B RDH10 UQCR11 HDGFL2 AL606468.1 MTHFD2L TCHP ENSG00000177822 HMGA2-AS1 PARP2 MYL12-AS1 MMP7 WDHD1 C1orf54 ENSG00000260274 AC005740.4
ZNF81 PODXL MSTO1 PGBD4 UBAC2-AS1 ENSG00000267751 NANS USO1 CLDN15 INVS SORBS3 CPSF4 IRF2 MIR5700 PRDM11 ENSG00000234193 LRRC49 LMBRD2 ENSG00000259827 ARHGAP29 LMCD1 DDX39B-AS1 CDC7 PPP4R2 NFATC4
HERC3 AC005759.1 TMEM263-DT CTC1 AC074032.1 LRIG3-DT ALS2 ENSG00000004866 PHYHIP PHC2 PRDM4 ALOX5AP POLR3K GAA PDK1 C11orf24 AC020661.4 ZNF580 CDNF RNF41 DYNLT3 PPAT SIK3 JAG1 SIRPB2
MEF2C-AS1 RNF10 CAPN12 ENSG00000282827 MRPS6 C16orf46 USP8 TDRKH RBBP6 ZNF8-ERVK3-1 KDM1B ENSG00000265257 RBMS1 VAT1 LOC124902108 ENSG00000224897 PDLIM7 DNAJC9-AS1 SH2B1 SQSTM1 PMEL ZBTB10 RGS14 PNPLA7 NFIA
SIPA1L3 AC007952.4 AC093249.2 EHD1 TUT1 CCNO KLLN RNASEK-C17orf49 FAU TTC27 ZDHHC3 CDKN2B SNHG5 ARRDC3 ENSG00000259251 MED16 ENSG00000283064 PIDD1 LACTB SLC49A3 OTULIN-DT JAM3 NBEA ENSG00000270332 ABT1
ENSG00000259577 TIE1 MPDU1-AS1 TMEM255B RPL27 HSPA5-DT ARFRP1 H2BC5 ALMS1 RPL34 NCOA3 ENSG00000248503 ENSG00000281010 CCDC24 AKAP9 EXOC5 RAB34 ENSG00000229647 MT-TG ATG5 ZC3H18 CNOT6 SEC11C MSI2 AL137009.1
GLI1 TNFSF15 ERCC5 UQCRQ TXLNA RN7SKP11 POLRMT ATP6V1H SLBP CCM2 MAP4K5 MIR762HG ENSG00000280440 ATP2B4 PSMG3-AS1 RBM45 TOP2B ENSG00000272677 ANKRD33 TCEANC OIP5 TMEM141 FCF1 MRPL45 ZNF470
SERINC4 MDS2 MVB12A PPME1 LRRC28 TBC1D32 ZSWIM6 PRELID3A ENSG00000230731 GOLIM4 DARS1 ENSG00000235159 RAD17 VAPB DNAJC14 LOC100271832 PGD YIPF1 KPNB1 ELAVL1 EFTUD2 UBE2E2-DT DUSP3 NAPG SNORD26
PMVK EFEMP1 RAB26 ATP11B EFNA4 KATNAL1 GRN ENSG00000260352 AC127496.5 TANGO2 TAL1 RBMX NDUFB1 SGK1 UNC13D HSP90B1 ENSG00000246889 PRANCR KCNMB3 MIR574 GPS2 LINC02611 RABEPK PNPLA8 NORAD
ENSG00000273269 MARK2 COX5A TBC1D5 PIGL PDE4A OGFOD1 CKS1B TSG101 LOC107984948 VPS18 PTDSS2 AC138932.5 PEF1 MMADHC CNBD2 MIR151A TGFBR3 ENSG00000224505 RNF138 RAI14 ENSG00000252211 ENSG00000206828 HMGN3-AS1 RAD18
EIF3M CERT1 MCM9 NEDD8 MYL6B-AS1 RNVU1-14 PLEKHA1 ENSG00000229666 BICD2 SLFN12 S100A4 MIR4674 AC027449.1 CXCL3 CCDC88B LINC01409 TBL1XR1 DXO ARHGAP29-AS1 ESAM ATRN LACC1 MED8 SNORD12C RAB5IF
RPL34P10 MAPK10 ENSG00000232455 ATP6V1G2-DDX39B YTHDC2 MYO5B ENSG00000246263 ZNF579 AC027682.3 TMEM134 RANBP3 UROS ZKSCAN1 ZNF691 RAB30-DT R3HCC1 MORN3 EFCAB13 ABCC10 UTS2B MIR4665 NPHP3 ENSG00000263963 ELMO1 BLOC1S2
SRRM1 MIR3154 AC114489.1 C9orf78 STX5-DT KAT7 USP4 STAP2 AMZ2P1 VSIG10L TRGV7 PPIA ANAPC16 MEF2A IFT88 MYADM AC025370.1 CHD3 MIR99AHG EBPL RND1 CACYBP CNIH4 HGS ESAM-AS1
GIMAP8 C6orf120 OIP5-AS1 DAXX ENSG00000279491 CBX3 LOC101927661 ATAT1 DIPK2A TAF6 EFEMP2 CCDC90B PLA2G4C C19orf25 TUBD1 AARSD1 ENSG00000225742 LINC01215 LACTB2-AS1 ENSG00000274396 ARHGEF12 PLA2G4E-AS1 SLC27A3 AC104123.1 C2CD4D
LMNA ZNF512B GLUD1 SLC39A6 TIAM2 EIF1 GNL3 SNRPA1 MAP1S ZNF784 MOK CYSRT1 TMEM222 FKBP1A RAB30 SKA3 ENSG00000233797 ENSG00000280893 TRIP10 FLI1 IFI6 TIMM13 ENSG00000277718 NOD2 NUP62
AC093512.1 GPR4 ENSG00000229989 TARBP1 POLR2G UBFD1 NAA80 HSPH1 PAF1 MAIP1 SLCO4A1-AS1 ITGA2 ARIH1 VDAC2 VHL SHKBP1 FNTA KDM2A C19orf47 MCM10 PRP4K MGME1 POGLUT1 LTBR ZNF512
VPS45 SEC23A-AS1 TMEM120A IP6K2 ALKBH7 RAC1 CARHSP1-DT ENSG00000269476 NRG1 ODAD4 THAP12 GPIHBP1 ENSG00000267764 FHIP1B CCDC148 AC015712.7 YPEL2 CCDC83 RPL8 CDC25A HEATR5A-DT TTLL4 EZR-AS1 ID3 ARPC5L
TMEM250 GMPPB ENSG00000149557 SIAH2 ENSG00000253669 ENSG00000203546 CYREN LYRM2 SMCR8 TMEM170A ENSG00000277764 TMX4 GALT CD2AP TUT4 SAMD4B SNHG12 MFN1 TRIQK H4C16 GPX3 SMAD4 UBOX5 PDE7B S1PR1
CPEB4 IRF2BP1 FUZ NQO1 MT-TF ENSG00000251396 SOCS2 RCL1 ENSG00000242797 BRPF1 TMEM170B ACTN1 SLC4A8-AS1 POC1B-GALNT4 PFDN5 NDUFAF4 LEMD2 ZNF799 ENSG00000224988 NAT10 C16orf95 PTBP1 ATP1A1 RPL10P15 WDR83OS
ZNF23 OLA1 STAM2 ENSG00000273270 SYS1-DBNDD2 RNVU1-6 TRIOBP SVIL STOM ST6GALNAC4 DRC10 CEMP1 DCTD ZNF491 ANGEL2 ZNRD2 DNAH2 ATG13 NOSIP SIVA1 WDCP F2RL1 TNKS MARVELD1 MEI1
ENSG00000246250 ACO1 COL4A1 SINHCAF PXMP2 CCDC107 IQSEC1 RC3H1 ENSG00000256950 AC003102.1 BAZ2B OASL2P AL356488.2 WASF1 CMC2 CASP6 COQ7 MAST4 FXR1 RARA KCNN3 RBM48 TNFRSF1B SPCS2 SF3A3
MAML2 RPL21 MATR3 CAP1 AL138895.1 ENSG00000186448 MCCC1 CD40 ACTR8 TCAF1 SMG7-AS1 ZNF524 SLC39A14 TIFA ATP5PD UCHL3 FOXN2 NUAK2 GTPBP2 ENSG00000257921 FOXP4 TGFB2 RPL7AP83 RNF44 AC110769.2
RAB36 BIN3 PEX39 CFB SUPT6H TPCN2 ENSG00000229751 RHCE TEX41 KLHDC2 C2orf92 AL022313.2 EXOC6 EMC10 AATF PRKCSH TIMM8A PRRC2B ADD3-AS1 YWHAZ LMNB1 TIGD3 ISCA2 ADSS1 NDE1
HSPB6 SLC36A4 IZUMO1 IER5L INIP NDEL1 AL137071.1 TBCK CCT5 HSDL2 TIA1 FYRD1 COPB2 ENSG00000279757 MAPK1 SNHG7 ZNF337-AS1 MLLT10 TRDMT1 UBXN11 SMARCC1 PHLPP1 ZNF10 AOX2P FRS3
HMGCL ARID2 ENSG00000267299 SERBP1 RPLP2 TSKU-AS1 PIK3C2B ME1 HOXA1 SYNRG CHCT1 EWSAT1 ZNF75A ENSG00000264914 CFDP1 MTHFD2 QTRT2 B4GALT3 AC005288.1 PIK3R4 COX6A1 ZBTB5 ENSG00000262660 ZCCHC24 ZNF658
GMPPA GRAMD1C F2R LARP7 ENSG00000233747 ENSG00000261717 PIK3R1 TRIM46 TMEM70 SESTD1 ING2 P3H2-AS1 NR2F2 CINP MIR4470 ID1 ENSG00000139323 DAPK2 AC022146.2 SH3BGRL2 DAP3 SUSD6 SACK1D ZNF691-DT CAB39L
DZANK1 SERTAD3-AS1 GPR155 CEP57 MARS1 C14orf119 TP53I11 NFKBIB VAC14 GOLGA7 RABGEF1 ENSG00000259080 BLOC1S5 PLTP RAB3A XXYLT1-AS2 PPFIBP1 RAD9A TNPO2 CTSC ABHD2 ENSG00000264070 AC026471.1 TIGAR SEC61A2
YIPF2 DPP3 CYB5R2 SLC4A1AP ERI1 FBXL6 AC005332.4 ENSG00000258101 CAPN1-AS1 DNAJB12 UTP18 LOC124906209 MIR3613 LTN1 RNU6-2 NTAQ1 LUC7L ENSG00000261886 LOC105372430 AIRE PML ZNF862 TPRA1 ENSG00000280852 ATP5MF-PTCD1
GORAB-AS1 AC020659.2 SPARC MAPDA PTPN4 FBXW2 MIR3667HG TIGD4 EFNA5 MRPL10 KCNC4-DT ITPKB-IT1 STARD9 GSN KDSR TPD52L2 PIGX TMED10 TRIB1 CHKA IER2 POLH RHOA BX323046.1 POPDC1
CDC25B AC007881.3 BLZF1 CANX LENG8 TULP3 ENSG00000235501 RETREG3 NOTUM PCNX4-DT ENSG00000259788 ENSG00000202360 EXOSC6 SEPTIN2 BCAM CPOX HLA-DMB FAM199X ZNF417 GFER ENSG00000278893 RSRP1 DDX50 MT-ND3 ATP5PF
NR1D2 RRAGA ANKS1B KCNJ2 LYPLAL1 ENSG00000268157 ENSG00000232807 CCDC18 ENSG00000249898 C8orf58 CCNDBP1 NT5DC2 ZFYVE1 TRAPPC1 CAST SCAMP3 PLD3 ACOX1 DNAJC16 POLM SH3GLB2 TNFRSF10B TMEM59 PKD1 RBM15B
DMTF1-AS1 CHIC2 ENSG00000231170 OXSR1 ENSG00000259108 LINC01117 RBM7 RB1CC1 RNPS1 ENKUR AKAP11 PCBP4 CHAC1 ELMOD3 FANCE DPP9 GTPBP4 SESN1 AP001160.3 METTL18 MB21D2 TJP1 RPL19 CHD7 ZXDC
SRP9 ZNF292 ATXN2 AC022613.2 SEC16A WDR62 SRP72 KLC2 FBXO10 RALGDS HMGN1P33 CHEK1 RNU5A-1 NDUFA6-DT ZNF500 CEP128 SHLD3 POM121 MEAK7 ACADVL MED10 CNOT4 SF3B5 RNU5D-1 MUTYH
AAMP HSP90AA1 SF1 KCTD13 CDADC1 MYH9 LOC105372480 RDX EEA1 PRICKLE2-AS3 ANXA4 FAF2 LTBP2 LRP6 AC092944.1 LINC02987 UROD WRAP53 NOTCH1 VDAC3 MAP4K2 SLC2A8 AP1G1 PDGFB ISYNA1
ARMC5 INSR CHST11 ENSG00000272894 WDR38 FBXL12 AC026202.2 MED15 MSANTD3 CHD2 RDH5 UXS1 EIF3I MIR4458HG PRDM1 RN7SL473P CPPED1 TAFA2 ENSG00000280302 CLN8-AS1 ADCY4 ARHGDIB PKIA PGPEP1 ENSG00000277599
SH3YL1 UBC PRPF4 ZFAND5 HNRNPU DPF3 NPHS1 SLC12A7 S100A11 KRT36 SBDSP1 ENSG00000255139 EMC4 AC005625.1 DTD1 CDIPT MRPS7 NOL10 HMGN2 PCMT1 PGAP1 LINC03143 ENSG00000215790 DDX42 CBFB
TIPRL HAPLN3 TMEM201 ENSG00000260914 ADSL CENPO NADK2 ELK1 MARCHF6 AK2 ZNF566 PPARD ADGRG1 CCDC91 MAFK RPS29 DCAF5 PRDM8 ANGPTL4 PACRGL SERPINB6 MIR1915HG AC104564.3 SMG1P5 C8orf88
RAB10 AC004917.1 HPN FDX1 ENSG00000255270 AAR2 ZFR TSNAX-DISC1 FOSL1 COL18A1 ENSG00000266950 SPOP STARD13 PPP5C CCND3 GNA12 CENPS-CORT NF1 ZNF605 NLK OSMR LEMD3 MIR3678 GAR1-DT ARL5A
ENSG00000261202 SKA2 TASOR2 MAP3K3 ABHD5 TOP1MT NDUFA13 RTL8B ZSCAN32 AC009309.1 ZNF213-AS1 ADAMTS6 SMC4 ACBD7 ASCC2 LRIG2 AK6 ABCA3 ENSG00000159239 ENSG00000223745 LOC101927609 MRPL27 WDR54 ENSG00000255513 AL034374.1
NRL TNRC18 MRPL50 FAM117A PEX6 ANO9 OSBPL6 AC091212.1 ATL3 RIN1 CTDNEP1 RIT1 DCAF6 SNHG25 CFL1 GGNBP2 RASSF1 PRR3 PRRC1 AC009570.1 RPL29 ENSG00000264920 POLR2B SNORA14B HLA-DMA
PPM1K-DT DUS2 GALNT18 MTUS1 SLC4A8 DDAH2 SMU1 PTRHD1 SHARPIN HMGXB3 TNK2 MIOS TMEM161A PTS ST3GAL1 CTDP1 ERVK3-1 ENSG00000230530 SOCS3-DT FRMD4B YKT6 COA1 ENSG00000234509 NBR2 AC027031.2
MAPT ENSG00000263212 ENSG00000279699 CROCCP2 MTX1 MED18 ENSG00000257221 TBPL1 NAGLU ENSG00000166848 ATP5F1E AZI2 IGF2BP3 TTC17 RPL24 PLK4 MIR3189 ZNF271P ARHGEF2 HSPE1 MTCH1 ATG3 TBC1D12 YWHAQ MIR181A2HG
PPP1R10 OTULINL ADRM1 ZSWIM9 ENSG00000231544 EIF4A1 CYP46A1 Z93930.2 KCTD17 GTF2IP12 ENSG00000151327 RO60 NAA30 ZNRF3 KDR NDUFB3 GTF3C2 LIMS2 ENSG00000273345 TRIM59-IFT80 WDR36 PSMD4 SPCS3 SPRED3 ARPC4-TTLL3
LINC01011 DTX3L ENSG00000268643 SMG6 DUSP18 SLC26A6 PLCB3 CD69 TLNRD1 PLCXD2 ENSG00000270761 UNC45A SNX9 TIMM17A NCAPD3 CXCL2 TSPAN14 HPF1 PNPLA1 ENSG00000279152 SRP14-DT AGAP3 CD63-AS1 AP1S1 STAU1
MRPS28 RGS20 FBXO31 PSAP ENSG00000256083 MAPRE1 TCOF1 GOLGA1 ENSG00000243024 HMGA1 ZNF790 NOP53 NDUFA8 ELOF1 LINC00339 WDSUB1 USHBP1 TRAF3IP2 AKAP10 ENSG00000258924 EPS15L1 TTLL11 STARD4 GCA CELSR3
DRAM1 WDR11 ENSG00000272657 PAK1IP1 TUBE1 CDC42 ABCC3 AL023803.3 CSRP2 FUT8 SLC4A7 SHTN1 CIBAR1 ZNF778 PRPSAP1 MORC3 GUSBP11 CEP295 ATP13A3 ENTPD4 SNORD104 ARL3 MMP24 ZNF627 ITFG2-AS1
SPRING1 GPRC5A TAPBP CCDC28A FAM13B CCDC28A-AS1 LINC02643 CDC42BPA RASA1 WBP4 EPM2A-DT MED22 B2M GALE GGPS1 KCNH4 KRI1 H2AJ ARL2-SNX15 AL049796.1 DDX46 GRSF1 PLAA SLC25A30 ENSG00000268173
CCDC85C ZNF101 ENSG00000272969 BCL2L2 SPATA2 CCDC171 C3orf86P SAP130 INTS6L-AS1 MRPL32 LTBP4 AC010327.5 ELOB DIABLO RNF216 MPZL2 UGP2 SARAF UBL7-DT UBE4A LAMC1 ENSG00000267699 CREBRF MST1 LINC02356
XRN1 UQCC1 CD63 EPHB4 SLC50A1 LEPR RHOBTB2 PIBF1 EI24 MOCS2-DT GCH1 FER DCAKD ZNF3 HSPE1-MOB4 ZNF217 SF3B2 AC074212.1 STX6 ENSG00000273129 ENSG00000279988 DENND5A ESD MAP4K3-DT DKC1
SSPOP BAK1 KIF13A KATNBL1 USP24 TERF2 NGLY1 RPS13 HCFC2 MAGI2-AS3 ZNF490 ENSG00000272772 TMED1 C20orf96 ODR4 BAZ1A-AS1 WDR20 ZNF774 SERINC2 AGBL5 UBE2E2 GABPA MEGF6 CHD8 EMC6
DNAJC30 EXD1 TMEM187 EMD ENSG00000259984 AP000350.5 ZNF678 HNRNPH2 PAIP2B CIAO1 SRR PDLIM3 ENSG00000273025 POLR1H PSENEN CARM1 ABCB10 EEF2 BZW2 SDC2 TAF15 NDUFC2 PPP6R3 TIMM22 ENSG00000272525
AC139530.1 PYURF LFNG ZNF470-DT CRY2 CADPS2 ENSG00000234695 AP4M1 THAP8 RUVBL1-AS1 MIR4734 ZNF223 CTDSP2 COL4A2 MCFD2 DKKL1 JUND DPY30 RAB29 RELA CHFR ENSG00000260519 AC125494.1 DNAJB1 AP3B1
BMS1P4-AGAP5 COA3 ERCC1 KCNB2 GNB2 ATE1 TNS2-AS1 C8orf44 HLA-L AL022157.1 FIZ1 DLD LOC124904048 RILPL2 TMEM62 TNS1 SLC25A39 LENG9 CLTA ARL6IP6 CIBAR1-DT RNF187 RBM19 RRP7BP AC004803.1
AIP AC120024.1 RPL36 STK17B SLC7A1 ENSG00000196741 SLK FASTKD4 ZNF398 AUP1 FCGRT CIAPIN1 ERICH1 ARHGAP17 ATF1 WDR90 LRRC8A SSNA1 DHX57 EPCIP-AS1 AAMDC ENSG00000273472 TNS1-AS1 HSPA14 PIM2
SYT1 ENSG00000269054 MIR378D2HG PRXL2B CDK12 COQ4 LOC102723701 ZNF347 ZNF487 ENSG00000273249 AC133550.3 MRPL1 SMARCD2 ZMIZ1 MIR145 CDK2 NR3C2 ANXA6 COX8A RPF2 ZNF335 LGALS8 DNAJB2 MAPK8IP3 SNORD3J
PPM1K PKIG CDKL1 S100A13 ARHGAP45 ENSG00000239969 HNRNPUL2-BSCL2 ZDHHC21 HIVEP2 ENSG00000256632 RAB21 ANO6 MIR6828 USP1 SERTAD1 AC079305.1 NT5C3A RUVBL2 AP001432.1 SDCBP2 MICALL2 GALNS LONRF1 RSPH1 TBC1D2B
ELP6 TMTC1 ICAM1 EXOC6B LRP11-AS1 ENSG00000237879 CALM1 AC008750.5 CIDECP1 DLGAP4-AS1 SLC61A1 ARHGEF39 RHEX EXOSC8P1 TTF2 PGRMC2 ILRUN RPS9 LBHD1 ALYREF HTR7P1 TOMM22 HEXB HSCB DDA1
SSC5D RPS6KA5 CASC3 MPV17 ETFA TENT5C EPHA2 NAE1 PPWD1 HES1 ARHGDIA GLT8D1 PCDH7 DAAM1 ENSG00000247324 BCCIP BFAR ENSG00000181222 LIMCH1 RECQL4 SNHG15 TMEM198B BNC2 SKIC2 CPSF6
RASGRP3 MZT1 H4C8 NDST1 NEIL2 FBXO48 NEDD8-MDP1 PHC3 ARID5B TRAM2-AS1 SUPT5H RSRC2 ANAPC5 LRRC46 SIX5 PZP ZC3H15 NDUFA6 RHOT1 CLCN3 MRPL15 S100A10 CNTLN KHDRBS1 ATP6V1F
IRF9 MCM4 LINC00886 METTL21A SLC25A37 PSMA2 WNT2B AHNAK FNDC3B TAF8 SNX8 KBTBD11-OT1 CHCHD1 PNPLA3 SOCS6 PVT1 KLF7 RING1 UBE2I ENSG00000243243 NBPF11 AARS1 AP000347.2 CHERP KIF1B
SNX14 HERPUD2-AS1 ANAPC15 HOXA4 ARF6 TBX6 UCKL1 MACROD1 PPIG CNDP2 TPT1 LOXL2 ECT2 ST6GALNAC3 MIR4733HG NBPF1 NME7 RAB11B-AS1 DLC1 QDPR ENSG00000245750 ENSG00000279686 ZFP1 ITGA5 BTF3
FAM86DP TBC1D13 DNMT1 JAK1 CDC6 TNFAIP3 ARPC1A ENSG00000230630 ZNF286A MRPS12 MOSPD3 PPP1R12A BORCS8 RPS16 ERICH6-AS1 HSPG2 PGM2 THEM6 MCTP1 SKP2 VPS26B CD37 TCEANC2 TMEM167B-DT GSN-AS1
POLR2M CRIP2 GBE1 SAC3D1 ASNS AHI1 CABLES1 FAM131A USP37 GATD1-DT ENSG00000225938 VEPH1 TOGARAM1 TMEM80 MEIS2 CTBP2 AEBP2 EPRS1 RARB EXOSC5 C4orf33 NECAB3 SNF8 MYCL MFNG
GLUL NDUFAF3 EXOC8 GNS AL357518.1 NUP50-DT CFAP410 PEX2 COA4 NAP1L1 UBE2Z AC027644.3 ENSG00000237054 CCDC77 ARL8B ERC1 RNF181 YIPF5 BACC1 MGP WASF2 LOC105370792 CIPC ACTR1B NAA35
DPH6-DT ARID5A PPP1R15B ADAT2 MYCBP2 AC145285.6 UTP11 USP20 RNGTT HES6 GCLC SLC25A21 VIM HPS6 SLC39A1 SLC16A1 PTPRH ENSG00000219992 TTI2 AGFG2 PICALM TEF WDR5 CSNK1A1 USB1
FBRS WASHC4 TMCO6 NSUN2 SLC35F6 DYNC1LI1 ISG20L2 FARSA HINT3 ENSG00000262001 ATP6V0A1 KBTBD3 ENSG00000254887 STK3 ZNF213 TCEA1 CYB5D1 SERPINB8 CLN5 UQCC6 PTGS2 ENSG00000283635 LOC100131496 OSCAR PAAF1
PPP1R21 MACF1 ELP3 CLPTM1 ACD SCO2 AC027088.2 PIM1 RN7SL380P TTC39B EGR3 TSEN15 SLC22A4 VCAM1 ZNF511 TIGD5 SNORD48 AC112236.2 HYAL3 ENSG00000260233 CBFA2T3 TMEM30A-DT DCLRE1A ADNP2 MRTO4
FANCD2 SLCO5A1 NPM1 SUOX ENSG00000263934 ENSG00000274259 SDHAF1 MCMBP TRIM69 LINC02777 VARS1 COX14 PEX19 EPS8L1 GLO1 VPS36 KLF4 KXD1 DCTN1 AC087239.1 TPP2 CEACAM16-AS1 PNPT1 MAPK14 CPB2-AS1
GRK4 PSMB9 ZFAND2A-DT EIF3G ENSG00000254483 ZNF410 ERC2 GINS3 LSP1 IFI35 RRM2B SMC5 BORA ENSG00000230641 TRA2B VSIG10 TMEM14A CCDC43 NFKBIA SLC24A1 MED9 CPSF7 RECK RNA5SP492 SNX13
MIR4733 ANO10 TSPAN9 EXOSC1 RN7SL442P SARNP CRYBG1 TGFBR1 NICOL1 HMGB1 FBXL13 CATSPER1 SMARCA5 NCAPG ENSG00000260475 ATG4B FMC1-LUC7L2 YWHAB SNRNP25 NUP188 BBS9 DHCR7 ARL15 POLR2J4 ESR2
ENSG00000231770 SP3 CYB5R5 SSRP1 AKTIP SMS DNAJC21 VMP1 PSORS1C1 ZZEF1 NIPBL MGAT5 ENSG00000204872 ABCF1 AC092139.1 ENSG00000272162 TMEM50A KMT5A SASS6 CACFD1 LINC01569 TXNDC5 MTNAP1 AC243585.1 DENND2B
SUSD5 SERAC1 NRP1 VIRMA-DT FSCN1 ARGLU1 ENSG00000204528 GNE PCDH10 ECM1 WDR89 CTNND1 ZNF593 ZNFX1 LOC124906712 ATP6AP1 PDGFD SRP14 MRPL58 ENSG00000256028 AIMP1 MIS12 METTL13 TSPAN10 ALDH9A1
FOXJ3 METAP2 SAE1 NOLC1 VPS13C RAMP2 KLF10 AL513542.1 AL117332.1 RELCH ENSG00000260000 NECTIN1 RORA-AS1 ATG12 TBX18 CDKN1C AIMP2 AC091133.3 MIR199A2 RUSC1-AS1 PTGES3 CDT1 MMP9 GDAP2 CLIP3
TXNDC11 CAMK2B KCTD7 SP4 AFF4-DT NDUFV3 CLDN11 SRSF9 FZD4-DT ATXN7 PNKP STIP1 PUM2 GSDME TSKU ENTR1 RNU4ATAC PATL1-DT RFK MASTL OTULIN MVD SCAP ORC3 SNX25
ISY1 LINC00921 ST6GAL1 LOC105370103 TMEM14B-DT UQCRC1 NR4A3 RNF115 GLIPR1L2 NUTF2 AL356441.1 TOMM34 CCDC34 MYNN AC078846.1 AMOTL2 CLEC14A BCAN-AS2 SLC16A13 TWIST2 METTL23 ENSG00000251161 SEMA6B DDX55 SAMD10
TYK2 NUDCD2 EID2 SGSM2 KAT8 ASTE1 MTCH2 PLXND1 CDIP1 SFXN2 SPEN HNRNPD HHIP KLF6 ENSG00000260735 CRK LARP6 UBTD1 RPA2 IFI16 LRP12 ANK1 EHMT2 POMT2 NEFM
DRAM2 CAPRIN2 ELP2 GGH ENSG00000233825 EIF4ENIF1 EEF2K SNORA7A ENSG00000203761 SEC13 REN EPN1 SMARCA2 MOB3C PPP6R1 AMN1 IKBIP APTX HOXB3 NUDT22 TNFRSF21 ENSG00000270024 ABCA15P SLC35A5 RPUSD3
AC011481.1 ENSG00000103472 ENSG00000245059 NIPA2 KHSRP ENSG00000273106 RAB43 AC002470.1 UBA6-DT LOC112268136 DCTN6-DT CPED1 CYLD IFT74 SBNO1 SPTAN1 TATDN1 SHB CEP83-DT ENSG00000257065 ZBTB8A YJU2B TRAPPC14 AIDA ETNK1-DT
AK9 MCL1 BRCA2 SH3D19 AP3S2 TACC3 HIP1 ARHGEF19 DHX36 FAM114A2 SPCS3-AS1 SLC25A6 ST8SIA4 APOO PLEKHG3 SERPINE1 DTD2 MTFP1 AC023906.3 NFYA FKBP3 NECTIN2 ENSG00000272269 ERN1 ENSG00000115239
AAGAB H1-10 ENSG00000258325 MTMR9LP CDK7 SELENOK KLC1 HILPDA-AS1 UBE2V1 PPP2R3C FAM193A FTSJ1 RSL1D1 PTGER1 MTMR7 PRPF8 TUBB4B BCL6 FBXO30 NOVA1 BCL2L11 ENSG00000283549 NAB1 MIR942 PPA2
NSMAF JAK2 AC048341.2 HLX ERH LOC105372165 RNU6-1231P CCR10 WDR59 SAMD13 AKR1A1 GINS4 DNM1 TMEM127 FBXL9P LINC01116 ENSG00000182057 KPNA3 CENPS SMYD5 Y_RNA POLB ZNF460 GLYCTK PDE8A
C1orf52 ENSG00000272384 DHPS MICA ERP44 FDFT1 SLC45A4 ENSG00000249846 PDLIM5 ACADSB CA13 TMEM64 SSTR5 CEP63 E2F7 RPL15 KPNA6 RPL35 FBL SNRK MTFR1L TMX3 LINC01204 AF213884.3 ZNHIT1
ADAM23 RSPRY1 AQP1 PTGES ENSG00000230955 SEPTIN7P13 RPS12 EXOG SOCS4 ENSG00000249590 CHID1 SMAP2 EFCAB14 TGIF2-RAB5IF FMN1 AP3S1 APEX1 OMA1 GSTO1 UQCC5 EPOR MT-TP SNTB2 ZNF562 ENSG00000263370
CCDC69 DLGAP4 TRMT5 AC243960.1 HYI-AS1 UTP4 PFDN1 GASK1B-AS1 ENSG00000283580 ZFP69 ENSG00000232352 MUC12-AS1 UPF1 HNRNPR DMKN SMAD5 POLG VTRNA1-1 KRT10-AS1 ENSG00000254762 TCN2 NOX4 STIM2 ANKRD28 CUL5
ZC3H6 SCARF2 SCD ENSG00000268744 RPRD2 LINC01359 LINC02273 CARHSP1 ENSG00000231304 HOTAIRM1 SREK1 SEC14L1 GTF2A1 NBPF12 RNF170 FGF16 ST13 LOC122526780 TIGD6 EIF4EBP2 TTC31 CEACAM21 TINF2 ENSG00000267740 KIF16B
PTPRE C10orf55 HYAL2 MCOLN1 TNFRSF19 DENND3-AS1 LRP4-AS1 ZFP62 CBX1 ENSG00000274322 KLRG1 TMEM205 SLC22A23 POLDIP3 CTNNBIP1 GTF2I ENSG00000224441 TPBGL STAT5A SNORD50B CHURC1-FNTB TAPT1 DDX39A VEGFB SNRPE
ENSG00000279799 GTPBP6 AC092117.1 ENSG00000259053 SEC24D HCG18 UNC13A ALDH4A1 AC243585.2 PATZ1 TNIP2 LINC01978 LY6K RNF213 PITRM1 TRMT10A MAPK13 OAZ2 TAOK3 ABCB9 IL6ST PELP1 H2AC21 GNA15-DT ZNF83
CASC2 IFT57 CDK2AP2 ATG2A UBXN6 TBXA2R RANBP3-DT FABP3 LSM6 B4GAT1 SKP1 STRADB CCDC15 ICAM3 PPP1R3D AC026620.1 PRMT1 RERE RNF103 UNC5B-AS1 SMC6 KIFBP SUPT16H C18orf32 LOC105370670
AC125603.3 PEX10 AC135178.4 NSD2 ATP6V1B2 MYO18B ZNF333 ENSG00000144455 CDC42SE1 HAUS2 AP3M2 MIR3934 HNRNPC DDHD1 FYTTD1 SLC30A3 E4F1 LITATS1 SKIC8 POLG-DT MAPK1IP1L CRLF3 RSAD1 E2F2 GLB1
ITPR2 CHMP6 RRAGC ENSG00000258881 DRG1 ANKRD36B VPS53 POLR3E SNHG19 ITPR1 CYFIP1 MRNIP-DT PET100 SNHG4 TM2D2 TMUB2 FBXL20 QKI SSR1 OLFML2B ARHGAP1 PFN4 DRC3 LINC01275 SMIM26
CFAP210 VAPA LAP3 CORO1B RAPGEF2 DHX8 PXDC1 ALKAL2 Z99572.1 CAV1 CERS5 NIFK RNY4P14 TMEM41B CENPQ ENSG00000176700 DBNL STAT4-AS1 ARFGAP2 SAT1 ATP6V0D1-DT STK4-DT AP2A1 MIR23A PEX5
GCHFR ENSG00000280129 SEPSECS C21orf91 NBPF26 PHB2 TFEC CDK11B NR2C2 B9D2 ZNF891 MED17 DLL3 FLOT1 RWDD4 LAPTM4A GTPBP3 ENSG00000283143 ARFGEF1 RIC1 PPP1R11 IGFBP7 AC104564.5 ENSG00000257953 HERC1
PREPL NXT1 DAD1 MRI1 BPHL CHST15 AL109811.4 FAM3C ITGA3 FAM187A PSMC5 ETV3 ENSG00000279881 EMG1-1 CCDC66 BUD13-DT LINC02392 YDJC ZNF865 MESD ZNF692 IER3 AL513523.3 UBB SPNS2
MED11 ZNF697 MIX23 ZNF207 RN7SL237P LZTR1 TIGD1 LARP1 PEX11G Z82244.2 PRIMPOL OVCA2 SAXO2 LSM5 CUEDC1 FADS1 TACO1 KAT14 AC100835.1 CNIH1 SLC39A7 NCR3LG1 EFHD2 MNMIP1 ENSG00000281613
HDIP1 UQCC4 CDK5 NOTCH4 APMAP BPTF ENSG00000277830 IGKC STAT1 COPS5 ENSG00000258457 ENSG00000228201 BTBD19 RPLP1 PTK7 RBM43 ENSG00000235513 FOSL2 FBXO39 PTPN14 ZNF467 COL5A1 CTBS APLP1 ENSG00000259132
MRPS11 PRPF40A MT2A URB1 FAR2 GASK1B RTF2 LRRC75B PGAM5 ADGRL4 CSE1L MIR7849 DENND5B-AS1 ENSG00000273734 BSCL2 SYCE2 FLVCR1 ENSG00000233858 FCHSD2 EIF2D H1-9P DHX15 NCLN GGT7 HADHA
POT1 GABPB2 LOC124904917 PTK6 TARDBP CNNM2 AP005137.2 CXCL8 TM9SF4 COXFA4 LINC01565 JMJD1C LOC105371279 AC020978.4 LDLR STING1 ENSG00000228350 SELENOH DEXI ENSG00000258048 STMP1 AC012615.1 CCDC47 SLC27A1 GCNT2
ENSG00000220412 NHP2 SRRM5 ZNF546 FAM174A ENSG00000257135 ENSG00000275103 TFAM ZNF140 SNORA50C NUDT9 LYST CDK9 PTPN23 PRCP PICK1 PIGB UBE2R2 TMEM248 H2AC13 ENSG00000237352 CTR9 TRIM3 XRCC1 SNORA24
RRAGC-DT TOM1 RPL23 GBA2 GID8 PMS2P3 TGM2 PDCD4 TRIM47 ENSG00000276771 ENSG00000231840 VDAC1 TMEM60 UBXN2A PARS2 DHRS7B EXOSC4 SYT11 NCAPG2 AP5Z1 CDIPTOSP MARCHF5 C16orf95-DT AC010504.1 BTRC
H2AX INSIG1 CCDC191 PLEKHM1 TRAF1 B3GNT4 RMC1 ENSG00000260641 ASTN2 RIC8A ALDH6A1 ENSG00000255234 EAF2 H2BC9 ZNF143-AS1 CLK2 ZNF521 HSD11B1L ZEB1-AS1 MIR4449 CFAP91 DUS4L TUBG1 ENSG00000279164 MICOS10
KCTD2 PTOV1 TSR3 DALRD3 KMT2A UBA2 FSIP1 SCARNA16 ELL2 NTHL1 GLOD4 BCL10 GPBP1L1 FGFR1 NABP2 APPBP2 ZMPSTE24 MHENCR ENSG00000260774 MRPS16 KCNJ15 SCRN2 FAM86FP WDR55 ENSG00000203804
RNU6-1106P PRXL2A RANBP2 RELT KCTD12 TRMT61B MIR137HG FANCI LINC03065 FYN MAFF PCYT1A MAP2K7 ZKSCAN2 NEIL3 BET1L ELP5 LINC00472 AC021016.3 RAD1 ENSG00000204055 PRKCE SKIC3 GPI STEAP2
CCNL1 ST3GAL2 ZEB1 BCL7C CHMP4B ZNF771 ENSG00000217801 DEAF1 SLC25A22 MADCAM1 HMGCS1 ENTREP1 APPL2 AVL9 PIK3C3 CEP76 ENSG00000224311 TM2D3 ENSG00000277653 MUC1 GAS5 LDHA LINC01285 SRD5A3-AS1 LINC02569
ACKR1 ELOC DCTPP1 ENSG00000215838 KLHL12 OSGEP CCPG1 BMP1 CACTIN GEM CT62 HOXA2 EXD3 ANAPC4 HAUS4 PSMC6 CRISPLD2 SMG9 LEKR1 COQ2 CCDC40 ENSG00000225914 AL357054.4 AC242426.3 ENSG00000279865
EFNA1 DHX16 WWTR1 ENSG00000254952 ARSG MIR548AL ATP6V1D THNSL1 SPACA6 RARG MMP11 DKK3 CSRP1-AS1 ZMYM4 JRKL SLC16A5 APBB1 FERMT2 CAMK2D NKIRAS2 HNRNPUL1 AP001267.4 TUBB2A ENSG00000223813 GABARAPL1
POLR2E ENSG00000256861 PET117 IDH1 AC093904.1 DENR PHAF1 TLE1 H2BC15 ENSG00000258311 UBAC2 ZNF205 Z93241.1 AOPEP HPS5 CCN2 RAP2C OSBP IFT70B ENSG00000279430 LINC01003 TLE3 SRCAP ALDOA NRXN3
NCKAP5L AC013480.1 AKNAD1 TCF7L2 ENSG00000260657 NDUFS3 SLC39A13-AS1 ENAH SUGT1 AP1AR MILIP PAIP1 RPL38 TMEM11 ZDHHC13 ENSG00000249189 B4GALT1 PRKAR2A-AS1 GOLGA4 ACTR5 KIAA1549 NHSL1 AL663074.1 SFT2D2 TOM1L2
PLPPR1 ENSG00000259943 AP000769.2 AC136475.7 BABAM2 MINDY2 ENSG00000272888 TRPM1 P3H2 ENSG00000267446 PAM16 SYNGAP1 USP14 SDAD1P1 C6orf62 PLEKHB1 GRB2 ING5 SDHC CDH18 SCARNA2 MGAT4A LOC124904039 SNX16 FALEC
ARF1 GABBR1 PKNOX1 SEC24A TEPSIN COPB2-DT ENSG00000280032 DYNLL1 AK7 FAM86EP ZNF823 ENSG00000279259 PINX1 TRIM26 SPRED1 BMF TSFM CHKB-CPT1B LRRC59 LIMS1-AS1 ENSG00000238287 GRB10 RPS21-DT AP003354.2 PRDX6
ENSG00000238045 ACP2 ZNF747-DT ANKRD13C MED24 MT-RNR1 WRNIP1 GNAS POLG2 IDH3A UBE2S BIRC3 AC005696.1 EDEM2 MTMR2 AGPAT1 ENSG00000280277 CCDC142 PSTPIP2 NAA60 CCT2 LINC02288 BBS10 SLC26A2 ZNF394
ENSG00000249240 ENSG00000251131 ENSG00000272192 LRRC37A5P HSPA1B NKIRAS1 AC104985.1 LINC02880 PHLDA3 AC007663.3 DLEU2 CUL1 DHX9 ENSG00000264772 MELK AC254633.1 FZD4 FTL LINC03099 LRP1 SCAANT1 RHBDD3 EPB41L2 SPNS3 LAMA2
HNRNPAB AL139412.1 TMEM259 ENSG00000254635 PRKDC ZNF121 CEP55 AC104187.1 TCFL5 COX20 ZNF527 SOX18 KRCC1 SEC61A1 UQCC2 DOHH SYDE2 TM7SF3 PDLIM4 EDN1 ZNF639 GTF2E2 KDM4C YAF2 SLC7A6
IFT172 ZNF641 SUGP2 RFX3 ENSG00000267002 TMEM79 KCNJ2-AS1 GTPBP1 AP1M1 PSMB8 ABHD16A ACTN4 POPDC1-AS1 HAUS3 SPAG8 MAGOHB MIEN1 SRSF4 CNN3 PDXDC1 ENSG00000255236 SRD5A1 CLIC1 ITGAV DDX39B
AC007029.1 ENSG00000260714 HACD2 RNA5SP152 VPS13B LYL1 ATIC ELP1 GORASP2 CCDC102B GSK3B ENSG00000231236 G3BP2 MALSU1 PPP2R2D ISG15 ZNF212 WHSC1L2P RBM39 DOLK SNHG3 SNORD118 ENSG00000228485 TGOLN2 FRS2
H1-4 TOMM7 COL25A1 EPAS1 TFIP11 IFT38 RAC2 SEC31A FNTB SEMA7A ADPRM NISCH PIK3CD ZMIZ2 RNF166 PHAX CCT8 PUM1 LAMTOR3 STK40 HEBP1 NAGA AL353771.1 HEXIM1 INO80C
ZBTB42 SPECC1 ENSG00000133808 JMJD7 INSIG1-DT EFL1 CDK13 JSRP1 FTSJ3 AC016876.3 BCL2L13 STXBP1 POLR2L RAB2A NUP98 VIM-AS1 SIK2 PAN2 GCN1 RNVU1-31 PCOLCE KANK1-AS1 CHILL1 FOXP1 ENSG00000224616
EBI3 ENSG00000279992 PRELID1 ZNHIT2 COMMD3 ENSG00000272081 CTTN PIGA CFAP298 VAMP2 AP001437.1 TMBIM6 RIPK1 ENSG00000254854 EVA1C ENSG00000266865 ENSG00000277782 PDXP-DT ENSG00000273297 DGKA ENSG00000272896 CBLL1 EMP1 FLT3LG LRCH4
ENSG00000283411 ATF6B EGFLAM GYPC USP34 BCAT1 FBXL19 ZNF770 ZNF496 ING4 KBTBD2 RNA5SP283 WBP1 AC067930.1 GSTM4 DDHD1-DT ENSG00000279879 LRIG3 N4BP3 NUCLEOLIN ENSG00000256594 ENSG00000272562 ASAP1 CFAP97 PBX1
CNTD1 ETV6 U2AF1L4 TOMM40 ASB8 RPS5 ATP8B1-AS1 APLP2 YPEL3-DT AP4S1 CPNE5 RNA5SP40 RPS15 LIPT2 DLAT SMAGP TBC1D4 PRKAG2 GPR108 KANSL1-AS1 FBXO21 CDC42EP5 SNRPD1 SLC35H1 SRSF1
MIR193A SEMA6A TM9SF1 PNRC1 FADS2 TRMU AC009097.4 CPLANE2 ENG MEMO1 EIF3J ASS1 ADAM10 RAD51 ZNF566-AS1 AC027682.2 CTNNB1 NSUN6 RASSF2 SLC25A33 CREB3L2 TTC23L C17orf58 INF2 DNAJC7
EFR3A HLA-A WDR74 RABEP2 NEDD4 CAMLG ARFIP2 ENSG00000229388 ZNF300 SLC5A6 ZNF674-AS1 OS9 ECI1 MAPRE3 RHOG PPP1R12A-AS1 SFR1 AC020611.2 TADA3 LYPLAL1-DT COTL1 BOD1 RPL9 SRP68 CENPM
KDM3A TKT ENSG00000228782 EGFLAM-AS2 PKN2 RPE ARHGAP31-AS1 PIK3CA-DT TOMM20 XRN2 CISH TAF6L AC011498.1 L3MBTL4 MAP4K1 MSRB3 SCLY WFDC3 NIFK-AS1 ENSG00000268186 MDN1 MIR155HG ROBO1 DDB1 PAFAH1B2
PSMD1 MEPCE ZNF43 EIF4A3 POMT1 PCDH10-DT ENSG00000232098 ENSG00000254979 TNFRSF1A CDC42SE2 EIF2A MID1IP1 MKLN1 ARHGEF2-AS2 SARS1 LTO1 ENSG00000260498 AP001160.2 NSMCE1-DT CPT1C AC009812.1 EMSY-DT TEN1-CDK3 CD46 AFF4
STRIP1 MTMR12 RN7SL454P SHROOM4 ARHGAP25 G6PD TMBIM4 P4HA1 DIMT1 ENSG00000273654 NNMT STK17A FRG1HP GFPT1 PRMT5-DT PFKFB3 HSPA5 SUCLA2 ZBTB45 ATP1B3 GGA3 PRCC TANK MIMS1 DCAF8-DT
DMWD LOC101929270 KMT5C TMEM109-DT LOC101929609 SERPINH1 H3C1 ENSG00000273004 PARP8 INO80E GALNT7-DT BCL2L14 ARMC8 DGUOK LOC101927344 EFNA4-EFNA3 INCA1 NFU1 TM9SF3 AC243571.2 SPNS1 ENSG00000249740 TLCD3B ZNF33A YIF1B
ENSG00000270419 SNAI3-AS1 RNA5SP146 BEST3 SYNGR4 BRD3OS RAP1GDS1 SLC25A26 AL359711.2 ENSG00000179141 EXOSC3 HADH PAFAH2 ENSG00000214439 TOR1A SLC25A12 COASY PTPN2 SSR1P2 ZNF670 TLN1 CCL7 SNRNP70 AC055811.3 TSPYL2
AL391422.3 C21orf58 NKAPD1 RN7SL444P BAHD1 FLYWCH1 SPATS2 ENSG00000233877 FYCO1 MPLKIP PTP4A2 TNIP3 TK2 P2RY6 HDHD5-AS1 SAT1-DT RAD54L SLC75A1 ABRAXAS2 HRCT1 UBE2V2 SCYL3 PITPNM2 CDKN1A ENSG00000253330
LINC01336 DGAT1 ENSG00000215464 SH3BP5 ZNF48 SWT1 AL139099.4 LOC124903852 GPATCH2L MAP3K12 DUSP8 DTWD1 ENSG00000273154 AC000067.1 SP2 MSL1 ADGRG6 SCAF11 SNORD2 COX6C TTLL1 IDH3G ENSG00000258777 TRAPPC11 ENSG00000267598

Factor: O43245
